Thoracolumbar scoliosis
Homo sapiens, Human Phenotype Ontology gene annotations

Identifier: HP:0002944
Synonyms: Scoliosis, thoracolumbar
Parent terms: is a Scoliosis
Child terms with annotated genes: Thoracolumbar kyphoscoliosis (8); Lumbar scoliosis (19)

Genes with this phenotype in their diseases (22):
- CHRNG (cholinergic receptor nicotinic gamma subunit): autosomal recessive multiple pterygium syndrome (OMIM:265000, 1/3)
- CLCF1 (cardiotrophin like cytokine factor 1): cold-induced sweating syndrome 2 (OMIM:610313, 1/1)
- COL1A2 (collagen type I alpha 2 chain): Cardiac-valvular Ehlers-Danlos syndrome (ORPHA:230851, occasional)
- COL6A2 (collagen type VI alpha 2 chain): Myosclerosis, Autosomal Recessive (OMIM:255600)
- DHRS3 (dehydrogenase/reductase 3): craniosynostosis-scoliosis syndrome (OMIM:621499, 6/9)
- GLIS3 (GLIS family zinc finger 3): neonatal diabetes mellitus with congenital hypothyroidism (OMIM:610199, occasional)
- GNB2 (G protein subunit beta 2): neurodevelopmental disorder with hypotonia and dysmorphic facies (OMIM:619503, 1/12)
- HNRNPK (heterogeneous nuclear ribonucleoprotein K): Au-Kline syndrome (OMIM:616580, 1/2)
- IGBP1 (immunoglobulin binding protein 1): corpus callosum, agenesis of, with impaired intellectual development, ocular coloboma, and micrognathia (OMIM:300472, 2/2)
- IL6ST (interleukin 6 cytokine family signal transducer): hyper-IgE recurrent infection syndrome 4, autosomal recessive (OMIM:618523, 1/1)
- LBR (lamin B receptor): regressive spondylometaphyseal dysplasia (OMIM:618019, 1/2)
- MED12 (mediator complex subunit 12): cholestasis-pigmentary retinopathy-cleft palate syndrome (OMIM:301068, 1/4)
- MYO18B (myosin XVIIIB): Klippel-Feil anomaly-myopathy-facial dysmorphism syndrome (OMIM:616549)
- PDGFRB (platelet derived growth factor receptor beta): skeletal overgrowth-craniofacial dysmorphism-hyperelastic skin-white matter lesions syndrome (OMIM:616592)
- PIEZO2 (piezo type mechanosensitive ion channel component 2): Gordon syndrome (OMIM:114300)
- ROBO3 (roundabout guidance receptor 3): gaze palsy, familial horizontal, with progressive scoliosis 1 (OMIM:607313, 2/2)
- ROR2 (ROR family WNT receptor 2): autosomal recessive Robinow syndrome (OMIM:268310); brachydactyly type B1 (OMIM:113000)
- RSPRY1 (ring finger and SPRY domain containing 1): Progressive spondyloepimetaphyseal dysplasia-short stature-short fourth metatarsals-intellectual disability syndrome (ORPHA:457395, frequent); progressive spondyloepimetaphyseal dysplasia-short stature-short fourth metatarsals-intellectual disability syndrome (OMIM:616723)
- TAF4 (TATA-box binding protein associated factor 4): intellectual developmental disorder, autosomal dominant 73 (OMIM:620450, 1/1)
- TGFB2 (transforming growth factor beta 2): Camurati-Engelmann disease 2 (OMIM:606631)
- UNC13A (unc-13 homolog A): neurodevelopmental disorder with hypotonia, epilepsy, and absent speech (OMIM:621455, 2/2)
- USP9X (ubiquitin specific peptidase 9 X-linked): X-linked female restricted facial dysmorphism-short stature-choanal atresia-intellectual disability (ORPHA:480880, occasional)

Further genes annotated to more specific terms (26):
ASH1L, RPL10, AP1G1, ALMS1, SLC13A1, NIN, LONP1, LHX3, ATP6V1B2, CDH11, PAPSS2, HYAL1, COL2A1, SLC26A2, GNPTAB, TBC1D24, IDH1, SLC35B2, FGF4, PLK4, CCN6, TRA2B, ATG7, POP1, MGAT2,
RMP64
